microRNA set: positive regulation of vasoconstriction (GO:0045907)
Species: Rattus norvegicus
Database: miEAA, GO Annotations indirect mature

microRNAs (6):
rno-miR-1-3p, rno-miR-101b-3p, rno-miR-133a-5p, rno-miR-141-3p, rno-miR-181c-5p, rno-miR-221-5p
